# MP_GLOBOZOOSPERMIA

Organism: Mus musculus
Source: MSigDB 2026.2.Mm, Mammalian Phenotype Ontology

any structural anomaly of the acrosome resulting in a round sperm head

Members (61):
Golga3, Gopc, Dcaf17, Jam3, Fsip1, Vps13b, Pfn3, Osbp2, Dnah17, Cadm1, Brd7, Sirt1, Fads2, Tent5d, Kcnj6, Slc9a8, Ica1l, Vps54, Tysnd1, Ccdc136, Tdrd5, Pla2g3, Golga2, Styx, Sun5,
Katnb1, Akap9, Csnk2a2, Spag4, Ssmem1, Pdcl2, Agfg1, Gba2, Brwd1, Pfn4, AU040320, Dpcd, Tex50, Setx, Sun3, Spaca1, Dcun1d1, Acrbp, Sec23ip, Dpy19l2, Gmcl1, Septin12, M1ap, Kmt2e, Pms2,
Cstf2t, Ppp1cc, Pick1, Tmf1, 1700052I22Rik, Zpbp, Fam209, Smap2, Ing2, Mfsd14a, Galnt3

Exact source: MP:0002686
